Gene set: TUBG1
Species: Homo sapiens
Database: Enrichr library huMAP
Set type: proteins that physically interact with the named protein or belong to its complex
Resource: http://proteincomplexes.org/

Genes (10):
NME7, TUBGCP4, MZT2B, MZT2A, NEDD1, TUBGCP5, TUBGCP6, TUBGCP3, MZT1, TUBGCP2
